# mmu-miR-137-3p

Organism: Mus musculus
Source: DIANA-TarBase v9

Targets supported by HITS-CLIP (3):
- Ahcyl2 (S-adenosylhomocysteine hydrolase-like 2)
- Lgalsl (galectin like)
- Noc3l (NOC3 like DNA replication regulator)
